Compound: SB-742251
Species: Homo sapiens
Database: Probes & Drugs

Targets (9):
- CAMK4 (calcium/calmodulin dependent protein kinase IV): inhibitor; biochemical pActivity 5.75
- CDK2 (cyclin dependent kinase 2): inhibitor; biochemical pActivity 5.79
- CDK4 (cyclin dependent kinase 4): inhibitor; biochemical pActivity 5.83
- GSK3A (glycogen synthase kinase 3 alpha): inhibitor; biochemical pActivity 6.06
- GSK3B (glycogen synthase kinase 3 beta): biochemical pActivity 7.0
- ILK (integrin linked kinase): inhibitor; biochemical pActivity 5.7
- OPA1 (OPA1 mitochondrial dynamin like GTPase): inhibitor; biochemical pActivity 5.82
- SMC4 (structural maintenance of chromosomes 4): inhibitor; biochemical pActivity 5.71
- VDAC3 (voltage dependent anion channel 3): inhibitor; biochemical pActivity 5.7
